# Cap-dependent translation initiation

Organism: Homo sapiens
Source: Enrichr library BioPlanet 2019
Set type: genes taking part in a curated pathway
Resource: https://tripod.nih.gov/bioplanet/

Genes (73):
EIF1AX, EIF2S1, EIF2S2, EIF2S3, EIF3A, EIF3B, EIF3C, EIF3D, EIF3E, EIF3F, EIF3G, EIF3H, EIF3I, EIF3J, EIF3K, EIF4A1, EIF4A2, EIF4B, EIF4E, EIF4G1, EIF4H, EIF5, EIF5B, PABPC1, RPL10,
RPL10A, RPL11, RPL12, RPL13, RPL13A, RPL14, RPL15, RPL17, RPL18, RPL18A, RPL19, RPL21, RPL22, RPL23, RPL23A, RPL24, RPL26, RPL26L1, RPL27, RPL27A, RPL28, RPL29, RPL3, RPL30, RPL31,
RPL32, RPL34, RPL35, RPL35A, RPL36, RPL36A, RPL37, RPL37A, RPL38, RPL39, RPL3L, RPL4, RPL41, RPL5, RPL6, RPL7, RPL7A, RPL8, RPL9, RPLP0, RPLP1, RPLP2, UBA52
